Organism: Gallus gallus
Source: Gene Ontology annotations
Aspect: biological process
Evidence codes: ISS sequence or structural similarity

Genes annotated directly (1):
- LHX1 (LIM homeobox 1): involved in, ISS

GO term: ectoderm formation
The formation of ectoderm during gastrulation.
Identifier: GO:0001705
Parent terms: is a formation of primary germ layer; part of ectoderm development
